microRNA set: KRT4
Species: Homo sapiens
Database: miEAA, miRTarBase mature

microRNAs (2):
hsa-miR-335-5p hsa-miR-26b-5p
